Gene set: mitochondrial respiratory chain complex assembly (GO:0033108)
Species: Caenorhabditis elegans
Database: WormEnrichr library GO Biological Process 2018
Set type: genes annotated to a Gene Ontology biological process

Genes (17):
- C14B9.10 (Complex III subunit 9)
- cox-17 (Cytochrome c oxidase copper chaperone)
- ddl-3 (TPR_REGION domain-containing protein)
- F25H9.7 (Succinate dehydrogenase assembly factor 3)
- F56B3.11 (Mitochondrial import inner membrane translocase subunit Tim21;TIM21-like protein, mitochondrial)
- immp-1 (Peptidase S26 domain-containing protein)
- immp-2 (Mitochondrial inner membrane protease subunit 2;Peptidase S26 domain-containing protein)
- ndub-3 (NADH dehydrogenase)
- nduf-7 (putative NADH dehydrogenase)
- ndus-8 (putative NADH dehydrogenase)
- nuaf-1 (putative complex I intermediate-associated protein 30, mitochondrial)
- nuaf-3 (NADH dehydrogenase)
- nuaf-7 (Protein arginine methyltransferase NDUFAF7 homolog, mitochondrial)
- nuo-1 (NADH dehydrogenase)
- T02H6.11 (Cytochrome b-c1 complex subunit 7)
- Y53F4B.14 (Protein PET100 homolog, mitochondrial;TPX2 domain-containing protein)
- Y57A10A.29 (Succinate dehydrogenase assembly factor 2, mitochondrial)
